# scimitar syndrome

Organism: Rattus norvegicus
Source: Rat Genome Database disease ontology annotations
Evidence codes: ISO sequence orthology; ISS sequence or structural similarity

A congenital heart disease that is characterized by partial or entire anomalous curved venous drainage of the right lung to the inferior vena cava, association with variable right lung and pulmonary artery hypoplasia, dextraposition of the heart and an anomalous systemic blood supply to the ipsilateral lung.

Genes annotated directly (7):
- Ankrd1 (ankyrin repeat domain 1): ISO from ClinVar PMID:24033266
- Ift88 (intraflagellar transport 88): ISS from MouseDO
- Pik3c2g (phosphatidylinositol-4-phosphate 3-kinase, catalytic subunit type 2 gamma): ISO from ClinVar PMID:32641753
- Myrf (myelin regulatory factor): ISO from ClinVar PMID:25741868
- Gart (phosphoribosylglycinamide formyltransferase, phosphoribosylglycinamide synthetase, phosphoribosylaminoimidazole synthetase): ISO from ClinVar PMID:32641753
- Smad2 (SMAD family member 2): ISO from ClinVar
- Pdgfra (platelet derived growth factor receptor alpha): ISS from MouseDO

Identifier: DOID:4297
Synonyms: anomalous pulmonary venous return; APVR; congenital venolobar syndrome; Halasz syndrome; hypogenetic lung syndrome; mirror-image lung syndrome
Parent terms: is a congenital heart disease; is a vascular disease; is a syndrome; is a lung disease; is a Vascular Malformations; is a Respiratory System Abnormalities
